GAD Gene-Disease Associations
Organism: Homo sapiens
Source: Harmonizome
Gene-disease associations curated from genetic association studies

postprandial hyperglycaemia: ACE
  disease cluster belonging to disease group other (Genetic Association Database)
cardiomegaly; friedreich ataxia: FXN
  disease cluster belonging to disease group cardiovascular (Genetic Association Database)
adenomatous polyposis coli; colonic polyps: MUTYH
  disease cluster belonging to disease group cancer (Genetic Association Database)
intervertebral disc disease: COL9A2, COL9A3
  disease cluster belonging to disease group aging (Genetic Association Database)
immunology study: HLA-DPB1, HLA-DQB1, HLA-DRB1
  disease cluster belonging to disease group immune (Genetic Association Database)
visual cortex: GPCPD1
  The area of the occipital lobe of the cerebral cortex concerned with vision; it consists of the first visual area or striate cortex (Brodmann's area 17) and two other areas, the second visual area or parastriate area (Brodmann's area 18) and the third visual area or peristriate area (Brodmann's area 19). (BRENDA Tissue and Enzyme Source Ontology, BTO_0001857)
nut allergy: HLA-DRB1, STAT6
cardiotoxicity: ABCB1
postoperative tramadol analgesia: CYP2D6
  disease cluster belonging to disease group other (Genetic Association Database)
c4a null: C4A
  disease cluster belonging to disease group hematological (Genetic Association Database)
hepatitis c; hypothyroidism: CD4, TPO
  disease cluster belonging to disease group infection (Genetic Association Database)
testosterone: SHBG, UGT2B17
  An androstanoid having 17beta-hydroxy and 3-oxo groups, together with unsaturation at C-4-C-5.. (Chemical Entities of Biological Interest Ontology, CHEBI_17347)
raynaud disease: GSTM1, GSTT1
  OMIM mapping confirmed by DO. [SN]. (Human Disease Ontology, DOID_10300)
circadian rhythm: ALDH6A1, LIN52
  The regular recurrence, in cycles of about 24 hours, of biological processes or activities, such as sensitivity to drugs and stimuli, hormone secretion, sleeping, and feeding. (Experimental Factor Ontology, EFO_0004354)
tacrolimus nephrotoxicity: ABCB1
  disease cluster belonging to disease group pharmacogenomic (Genetic Association Database)
syncytial virus bronchiolitis: IL10
  disease cluster belonging to disease group immune (Genetic Association Database)
morbidity-free survival: DPT
  A temporal measurement of the period after successful treatment in which there is no appearance of the symptoms or effects of the disease. (Experimental Factor Ontology, EFO_0000409)
henoch-schonlein purpura; nephritis, henoch-schonlein: VEGFA
  disease cluster belonging to disease group renal (Genetic Association Database)
fragile x syndrome; tremor: FMR1
  disease cluster belonging to disease group unknown (Genetic Association Database)
renal allograft outcome: IFNG, IL10, IL4R, IL6, TGFB1, TNF
  disease cluster belonging to disease group unknown (Genetic Association Database)
neurofibrillary tangles: RELN
  Pathological protein aggregates formed by hyperphosphorylation of a microtubule-associated protein known as tau, causing it to aggregate in an insoluble form. (Human Phenotype Ontology, HP_0002185)
preterm labour: IL1B, IL1RN, IL4, LGALS13, TNF
  disease cluster belonging to disease group reproduction (Genetic Association Database)
low expression of nb1: CD177
  disease cluster belonging to disease group other (Genetic Association Database)
nephrosis: IL4, NPHS2
unexplained (functional) dyspepsia.: GNB3
  disease cluster belonging to disease group other (Genetic Association Database)
antisocial behavioural traits: AR, ESR1, NR4A2, TFAP2B
  disease cluster belonging to disease group psych (Genetic Association Database)
xeroderma pigmentosum: ERCC3, TP53
  An autosomal recessive disease that is characterized by a deficiency in the ability to repair ultraviolet damage that has_material_basis_in autosomal recessive inheritance of DNA repair. (Human Disease Ontology, DOID_0050427)
cholelithiasis; bilirubin: UGT1A1
  disease cluster belonging to disease group metabolic (Genetic Association Database)
lymphangiectasis; lymphedema: FLT4, FOXC2, SOX18
  disease cluster belonging to disease group unknown (Genetic Association Database)
daily hassles: COMT, DRD4
  disease cluster belonging to disease group psych (Genetic Association Database)
